microRNA set: hydrogen peroxide catabolic process (GO:0042744)
Species: Rattus norvegicus
Database: miEAA, GO Annotations indirect mature

microRNAs (1):
rno-miR-181a-5p
